Organism: Homo sapiens
Source: Probes & Drugs

Targets (11):
- HDAC1 (histone deacetylase 1): biochemical pActivity 6.0
- HDAC10 (histone deacetylase 10): cellular pActivity 4.06
- HDAC11 (histone deacetylase 11): cellular pActivity 4.06
- HDAC2 (histone deacetylase 2): biochemical pActivity 5.93
- HDAC3 (histone deacetylase 3): biochemical pActivity 6.3
- HDAC4 (histone deacetylase 4): cellular pActivity 4.06
- HDAC5 (histone deacetylase 5): cellular pActivity 4.06
- HDAC6 (histone deacetylase 6): cellular pActivity 4.06
- HDAC7 (histone deacetylase 7): cellular pActivity 4.06
- HDAC8 (histone deacetylase 8): cellular pActivity 4.06
- HDAC9 (histone deacetylase 9): cellular pActivity 4.06

Compound: BML-210
